MP_ABNORMAL_PARANODE_MORPHOLOGY
Mus musculus, MSigDB 2026.2.Mm, Mammalian Phenotype Ontology

any structural anomaly of the axon region immediately adjacent to nodes of Ranvier, where a series of cytoplasmic loops from the overlying glial cell form septate-like junctions with the axon; the axoglial junctions act as a diffusion barrier between the node and internode

Exact source: MP:0010734

Members (6):
Cntnap1, Epb41l3, Gal3st1, Gnpat, Hspg2, Qki
